TTPAL
Homo sapiens, miEAA, NPInter mature

microRNAs (35):
- hsa-miR-106a-3p
- hsa-miR-106b-3p
- hsa-miR-1246
- hsa-miR-1321
- hsa-miR-17-3p
- hsa-miR-18a-3p
- hsa-miR-18b-3p
- hsa-miR-20a-3p
- hsa-miR-20b-3p
- hsa-miR-25-3p
- hsa-miR-27b-3p
- hsa-miR-302a-3p
- hsa-miR-302b-3p
- hsa-miR-302c-3p
- hsa-miR-302d-3p
- hsa-miR-302e
- hsa-miR-32-3p
- hsa-miR-363-3p
- hsa-miR-367-3p
- hsa-miR-372-3p
- hsa-miR-373-3p
- hsa-miR-4735-3p
- hsa-miR-513a-3p
- hsa-miR-519d-3p
- hsa-miR-520a-3p
- hsa-miR-520b-3p
- hsa-miR-520c-3p
- hsa-miR-520d-3p
- hsa-miR-520e-3p
- hsa-miR-526b-3p
- hsa-miR-548d-3p
- hsa-miR-589-3p
- hsa-miR-92a-1-5p
- hsa-miR-92b-3p
- hsa-miR-93-3p
